GOBP_RNA_SURVEILLANCE
Mus musculus, MSigDB 2026.2.Mm, GO biological process

RNA surveillance

Exact source: GO:0071025

Members (46):
Armc5, Cdk7, Cul3, Dis3, Dxo, Exosc10, Exosc2, Exosc3, Exosc4, Exosc5, Exosc6, Exosc7, Exosc8, Exosc9, Gtpbp1, Hnrnpm, Ints1, Ints10, Ints11, Ints12, Ints13, Ints14, Ints15, Ints2, Ints3,
Ints4, Ints5, Ints6, Ints7, Ints8, Ints9, Magoh, Magohb, Myef2, Pelo, Ppp2ca, Ppp2r1a, Rbx1, Rexo2, Supv3l1, Swt1, Trnt1, Wdr82, Xrn1, Zc3h4, Zcchc7
